POMK IDG kinase ARCHS4 coexpression
Homo sapiens, Enrichr library ARCHS4 IDG Coexp

Set type: genes whose expression correlates most with the named gene across public RNA-seq samples
Resource: http://amp.pharm.mssm.edu/archs4

Genes (299):
CYP3A43, XPNPEP3, RP11-386I23.1, AP005901.1, MLLT11, H3C2, ZBTB25, MORN3, H2BC15, RBBP4P1, RP11-266L9.1, TBCCD1, EEF1A1P19, GSTCD, UQCRHL, PCDHA4, OR7E94P, NREP, METTL2B, H4C16, ZNF226, RP11-599B13.6, ZNF460, RP11-153I24.5, ZNF850,
SLC25A16, STRC, ZNF713, LRP2BP, RP11-307A17.2, TUBB3, RP11-493G17.4, TOR1AIP2, MTFMT, HAP1, HERC1, SLC60A2, AP006285.1, CBX5, ZNF8, AC005176.2, GRK7, RP11-598P20.3, PKD1L2, ZNF532, SLC35E2A, H2AC7, RP11-153M7.3, SENP8, EEF1A1P28,
RP11-74C1.2, RP11-403B2.10, H2BC26, ZNF506, RP11-74M13.4, HCAR1, LRRTM4, SFT2D2, RP11-586D19.1, CEP170, EIF3EP2, SNTG1, ZNF264, CASP16P, CEACAM22P, H2BC4, CRMP1, MISO1, EEF1A1P9, OPHN1, OLA1P2, COX18, ZNF540, ELF2, TMEM116,
CTD-3006G17.2, RP1-34L19.1, GS1-124K5.2, MTRNR2L12, MPLKIP, RP11-252A24.2, SGCZ, ST8SIA2, RIF1, PDE4C, WASHC2EP, LRTOMT, GFRAL, H3C14, MDM4, MGAT4C, ISCA1, NYAP2, H2AC4, ZC2HC1A, MRPS17P1, MYADML, SLC71A3P, CDKAL1, H3C15,
LA16C-431H6.6, RGPD5, THUMPD1, SEPTIN7P1, NOVA1, CTD-2521M24.4, C17orf75, RLIM, SKA1, DRAXIN, RP4-641G12.4, MPV17L, LRRC36, RP11-286N22.8, MRPL30P1, IRGQ, RP1-274L7.4, C1orf52, DBR1, LIN7C, ZNF462, KB-1980E6.2, FTO, ZNF483, ANAPC1,
OR7D2, RP11-501C14.9, NDUFS1, RP11-108A14.2, FNBP1L, MRPL42, RCN2, MTRNR2L8, TSLIG3C, RP11-570L14.1, SLC35E3, TMEM192, AC010886.2, NAA25, AP4S1, ZNF793, VPS13B, CBY3, WDR17, RP11-567M21.3, H2AC21, RP11-820K3.3, AC110926.4, ZNF737, H3C1,
CYB5R5, GSG1, AC018638.1, NPAP1, HNRNPA1P12, H2AC11, ZNF774, ZNF813, AC093166.1, VN1R12P, NUP93, HBS1L, AP006285.2, ZNF382, CH17-140K24.5, TET1P1, HELB, CDKL5, SCAI, ABCB9, RP11-566K19.12, ZNF716, H2BC11, ODF2L, ZBTB8B,
ACTG1P9, CNKSR3, H2AC18, ZNF843, H2AC13, RBM34, ADGRD2, CHRNA7, ZNF451, ORC4, ZNF548, EIF4A1P4, RP11-522B15.6, CCDC142, SLC36A2, MILR1, RP5-1000K24.2, RAPGEF6, H1-4, H4C14, CEP78, ALG11, ZNF454, SLC9A4, TMEM266,
C2orf81, ZNF780B, SMAD2, H4C5, CD200, ATAT1, NOL9, AC012454.4, H2BC8, BDP1, CA5A, NF2, H2AC20, SCART1, ZNF426, TFAP4, ERCC6L2, TMEM68, NEUROD6, TSSC2, RP11-111M22.2, H2BC6, TRPV1, BTF3L4, NUP155,
LETM2, AFG2A, H3C11, TULP4, H2BC5, PRKDC, MGA, ZSCAN12, XKR9, ZMAT5, NOS2P3, TANGO6, ZNF169, H1-2, EIF3LP1, CSMD3, CDH8, ZNF726, ZNF416, H2BC17, H2AC12, MTRNR2L1, SPECC1L-ADORA2A, ZNF714, AGO3,
MORC4, ZNF814, ZNF675, PXYLP1, GRIA2, KBTBD6, ZNF665, NPFFR1, CEP170P1, RP11-15G8.1, IZUMO2, AL354828.1, H2BC18, TUBB2A, RP11-339B9.1, SCN3A, H2AC19, ZNF891, MTBP, H4C2, ZNF445, RP1-34B20.21, LRRC74B, H2AC17, HMGB3P22,
MYT1L, SPACA6, RP11-809N15.3, GTF2IRD2, ZNF969P, EXOSC6, ZFHX3, PARGP1, FOXK1, RP11-810O3.2, H2AC8, SPRYD4, CFAP97D1, LRP1B, C4orf36, ZNF678, ZNF431, RUFY2, C2orf92, QTRT2, WNT9B, PLCG2, RP11-134K1.2, RP11-270M14.1
